# upreg tumor vs mg

Organism: Homo sapiens
Source: Enrichr library Enrichr Users Contributed Lists 2020
Set type: gene lists contributed by users
Resource: https://maayanlab.cloud/Enrichr

Genes (1275):
ETV4, CSE1L, LEO1, PRC1, FAM171A2, ITPA, ESM1, EIF4A1, NSD2, HRAS, P4HA3, NSFL1C, TMEM183A, LSM1, PERP, FGFBP1, CRLF1, FIGNL1, MCM3, CHEK2, CDCA5, STK26, RPP30, SPDL1, MRPS21,
FEN1, PHLDA2, NRTN, TOMM5, PKM, PPP1CB, TGFA, SMC3, GINS4, SKA1, TMEM165, PXYLP1, AIMP2, CCNB2, PTTG3P, NUDC, SLC20A2, GTF2H4, GSTM1, IFITM2, TGIF2, GAPDH, URM1, PRIM1, TMEM97,
OIP5, FOXM1, CNN3, ENO1, SRC, CLDN1, SPTLC1, ALG10, CWH43, PSMC3IP, TEN1, FAIM2, ZC3H15, SPATA9, SLC30A6, PHLDA1, HSPD1, RCN2, EME1, PRMT8, RIMS3, IRF6, PSMA7, HELLS, ACY1,
TMEM258, FAF2, DNTTIP2, CYBRD1, ATP6V1C1, LGALS7B, INHBA, SCRG1, EXOSC2, C1GALT1C1, MTFR2, KIF23, MMS22L, MASTL, ZDHHC16, SEC61G, DCAKD, DBF4, SOX21, TMEM218, MPHOSPH10, HMGB3, SUMO1, MCFD2, BOLA2,
CDCP1, PLPP2, LARP4, FBLIM1, COL9A3, VAMP8, TFRC, PFDN1, EIF6, CDKN3, NEIL3, KCNE3, ENOPH1, FNBP1L, MPZL3, TICRR, YAF2, ADGRA1, ANLN, TCP1, IL20RB, LSM4, SET, DDAH2, NCAPH,
GSTM5, ATP1A1, RCC1, ACOT7, SERPINH1, CCT5, COPS5, ACTR1B, GSTO1, COL12A1, GALNT10, HS2ST1, TNC, SURF4, DOK1, SDCBP, S1PR2, KIF14, MAP7D2, COL8A2, RUVBL1, HDGF, CENPM, OLA1, THBS1,
DYNLRB1, SPTBN2, RPL27, FAM131C, PCBD1, RPS27L, MAD2L1, COPS4, DANCR, IQGAP3, PPP1CA, PSMB1, IGSF9, DRC2, CEP19, HAT1, NCKAP1, IER3, SPX, RPL37, TMEM79, POMP, SNU13, KIF22, UCHL5,
SEC13, SH3TC2, ZFAS1, NAA11, CCT3, CDCA8, SACK1D, SAP30, LYAR, ALG10B, GPRC5A, GOLIM4, PSMA4, PGAM4, RBBP7, PSMD5, ASS1, SSB, ITGB1, NME6, RFC3, OCIAD2, SEM1, GTSE1, HOOK1,
RETREG1, TMEM63B, MYL12A, COL8A1, ALYREF, CWC15, GPX2, OTUB1, LARP7, A2M, PPDPF, SPR, HMBS, PSMG2, GTF2H1, DHCR7, IL23A, GRSF1, PAK1, TCF19, FOXC1, KNL1, CDCA2, SPRED1, NHSL1,
SERTAD4, EIF2B1, PARPBP, GEMIN6, COPS2, PDIA3, PPAT, THAP4, ATP6V0C, NME1, KCMF1, SUV39H2, CDH1, RGN, MRPL28, PBK, ERFE, BPNT1, STARD10, CHMP5, ESRP2, F2R, MYO10, TTC9, PRDX1,
RSL1D1, ZMYND19, HSD17B7, RHOBTB3, MCM7, IER3IP1, MGP, VAPA, CALM2, ULBP1, TNNI3K, EFNA1, DHFR, PTGR1, CDK1, SPATS2, SEC61A1, PDAP1, TRAIP, GMNN, WDR55, RAD54B, MEX3A, RALB, LOXL3,
HSP90AA4P, WDR75, WFDC5, TPD52L1, ELOB, RPSA2, CX3CR1, SS18L2, LSM2, SGO1, EFCAB11, TTK, CTBP2, FBL, MDGA1, MED19, ITGA6, OVOL1, PDGFA, UQCC2, TMA7B, NCK2, JPT1, IGFBP2, CHEK1,
MRPL44, GTF2F1, EPHA2, MTAP, RERG, SACK1F, KCNK1, PRRG4, CYSTM1, TIMM17A, CCDC18, HEXB, RPA3, C1QTNF3, POLR2K, MOXD1, PGF, UBE2L3, KCNN4, PSMA1, POLR1D, UTP3, RPL29, TM4SF1, KPNA2,
ACTG1, TBCA, MEX3C, TMEM41B, FTSJ1, EIF4E, EXO5, PDIA6, DCK, ARPP19, IFITM3, DRG1, SH3BGRL2, MTFR1, TMEM54, RPS2, RPL14, DUSP14, SLC39A6, FERMT1, PSMC3, ERCC6L, PSMD2, TOP2A, TOR1AIP2,
NME5, CCDC74A, NUP37, NT5DC2, RPS25, DLG3, PLXNB1, PLP2, SOX4, MRFAP1, CNOT9, AURKA, SFR1, SRD5A1, TFG, PIH1D2, MCM10, AHCY, SPCS1, NANS, TJP2, MRPL51, KMT5A, IPO7, TPD52,
CALR, ABCF2-H2BK1, CNIH4, PPP1R14B, ATP6V1A, TRIM33, PIGF, FARSB, CDC45, CDC25C, MICALL2, KIF20B, MSH2, LRFN4, RNU11, PAICS, PBDC1, ESRP1, BAG2, MCM4, DCTPP1, TUBB4B, PAPSS1, DACT2, MFAP3L,
RACGAP1, NONO, PDK3, SINHCAF, MRPL19, MSR1, CBY1, GAS2L3, QTRT1, CREB3L4, SLC68A1, FUBP3, ACSL3, GPR84, PSMB5, PUM3, SNRPD2, DHFR2, MLLT11, ABHD13, RPS19BP1, TOMM20, DDR1, CILP, NUP155,
SNRPF, AUNIP, IER2, PTTG1, MED22, RPRD1A, DSTN, NUDT3, CLDN7, CADM1, LRRC42, HSP90AB1, POLR2J3, HSPE1, ITM2C, LSR, DTL, RAMACL, KNSTRN, ACTN4, PRDX2, CSRNP2, TRAF4, RDH10, KRTCAP2,
SAE1, KIFC1, CERS3, HSP90AA1, LY6G6D, SPECC1, UBE2A, MED29, POLR3K, DDOST, BOLA2B, SLC25A13, DDB1, SMS, SMARCE1, WASHC5, CENPK, KDELR3, ERGIC2, CCT8, TNN, COPB2, GATM, NETO2, CCDC43,
CXCL6, NUDCD2, PDCD6, PSMC2, ENPP1, TEX30, GOT2, STMN1, TUBA1C, CXCL3, MIS18BP1, SERPINE2, NUDCD1, SERBP1, ATF4, DDIAS, MRPL36, TMA7, KRT79, NCAPG2, RBMX2, PSMC4, BRCA1, ABCE1, CRABP2,
MRPL13, TUSC3, PLIN3, KCTD5, NXT1, RAMP3, EREG, ADAMTS4, FPGT-TNNI3K, RAD51, KIF2C, GALNT3, TUBA1B, PPP1CC, SAPCD2, AMT, TGIF1, HSPA5, GATAD1, BCAS2, RAD51AP1, HMGCR, NUDT1, PEBP1, TTC27,
MRPS5, NIFK, NUDT2, COMMD9, CHAF1A, EIF5A, FASTKD2, YWHAH, BZW1, TMSB10, STRAP, SPAG17, ARHGEF19, TIPIN, NOP58, NDC80, ACSL4, PSMC5, TMEM37, PIMREG, MRPL18, CACYBP, CTXN1, DCAF4, USP39,
DENR, SNRPG, SNX1, PSMA5, ATIC, C3AR1, JPT2, IFT74, NCAM1, RAB6D, RABGGTB, UBE2L5, OAZ2, EIF2S2, FYTTD1, NRK, CCNA2, MAGED2, HAX1, CDKN2A, HBEGF, CDKL5, TNNT2, EGLN3, PPIB,
CALD1, KHDRBS3, ADAMTS7, TAF1D, AMMECR1, KNTC1, RSL24D1, GSS, UBXN1, ERH, TRIB1, SLC35F5, SSX2IP, ST3GAL5, PTK7, USP14, SQLE, KATNBL1, BIVM, TYMS, MED30, HEBP2, SDC1, TGM5, SOX8,
DNPH1, TSPAN3, SKP2, PYCR2, SNX16, PIK3R3, COXFA4, LRRC66, NTMT1, UCK2, RPL30, AURKB, PGAM1, TRAM1, CKS2, VBP1, PDCL3, RAPH1, SNRPGP15, NOL12, ARL5B, DUSP7, GOLPH3, AQP5, DNAJC22,
ESCO2, SEPHS1, TMEM9, CENPN, NES, FETUB, RASSF10, NUF2, RAN, RRM1, TNKS2, GFER, FKBP11, LIN7C, NHP2, SLC16A3, MELK, LITAF, FAM216A, ILF2, MYDGF, NCS1, TMEM121, GIPC1, GTF2IRD1,
PSMB7, RBP1, TWF1, CTTNBP2NL, COL10A1, COL18A1, BANF1, IL1RAP, HECTD2, GLIS3, P4HB, NUTF2, YBX1, SUMO2, APLN, RFLNA, PYCR1, SPCS2, CTNNBIP1, TUBB6, EMG1, POLR2F, SNRNP35, TTLL12, GINS2,
SLC6A8, SSR2, EIF1AY, TPI1, MAP2, MXD3, DDX18, MIF, CBX2, DUSP6, EPCAM, NEK2, ATP6V1C2, NUCLEOLIN, NIP7, PSMB4, RALY, CKAP2, EIF1AX, TIMCC, RAMAC, SMPDL3B, TMEM183BP, DIAPH3, DSCC1,
UBALD2, RELL1, ABCF2, CLIC1, STT3A, SLC29A1, COPZ1, GNAI3, MAGOH, MS4A7, MKI67, TBX20, SCX, PJA1, MAEA, SMARCC1, ESF1, RIPPLY1, NAA20, DSN1, PSMD14, NIF3L1, HSPA13, NME7, SLC38A2,
SHCBP1, CDCA3, SEC14L5, TPM4, SHF, REM2, UBE2S, NOP2, TXNL4A, TROAP, DDAH1, MRPL21, ARHGDIG, FSTL3, STIL, AP2S1, CDC37, UBE2C, EIF3M, TXNL1, GPS1, MRPS22, PCNA, SMYD5, AK4P3,
WWC1, CXADR, GRHL3, GTPBP10, MAPK3, DEPDC1B, COL4A5, UBA3, TREM2, KRT23, CDKN2B, MCM6, RHOC, IRX1, FRRS1, SACK1H, PTMA, KIF26B, FAXC, ATG101, RBMX, WDR77, PPIA, TNFRSF19, ZRANB3,
STK38L, YES1, JADE3, ZWILCH, CCND1, PHB2, IMPA1, SCRN2, SSNA1, CHMP4C, SNRPB2, SPINT2, CTHRC1, FKBP4, KIF11, POLE, MANF, PRR11, BEX3, MEGF11, MTX2, TMEM132A, LRRC8E, POLA1, ENKD1,
CCT6A, RAD23B, MED21, ARL3, VMA22, PSMB2, TMEM144, GAR1, EPHB4, PGPEP1, RPL37A, XRCC6, RANBP1, EIF3G, DCX, ATAD2, MRTO4, RPLP0, CCNF, SLC20A1, CCT7, KIF18B, MGARP, RBM17, TTLL1,
TSPAN2, NPM3, ANKLE1, SPC24, MORF4L2, CAMK1, GPR39, VDAC3, EIF3D, SELENOH, STIM2, PGLYRP3, CHADL, ESPL1, PLK1, PGK1, SNRPA1, GINS1, EBNA1BP2, SPOUT1, FGD1, NSMCE1, DYRK3, TACC3, KRTCAP3,
E2F3, ARHGEF39, TIMM8B, PTCD3, PSMC6, CHAF1B, PRELID1, ECT2, GRHL2, SORBS2, ULBP3, PI4K2B, NUP43, LRR1, UHRF1, RPLP0P6, AK4, APRT, IGSF3, RNY1, CBX1, KLC3, RPL13A, STAU2, SPSB4,
FANCD2, CFL1, ANXA3, MEGF6, REC114, TFPI2, SLC16A1, UBL5, ASF1B, NUSAP1, CXCL1, RYBP, EMC3, EEF1E1, CLEC2L, PLOD2, FANCI, PUS7, ULBP2, SLC2A1, NOXO1, PFKL, PSMD10, NCBP2L, CXCL5,
ACTL6A, HMGB1, MDFI, EIF4A3, CALU, IGF2R, NUP35, LXN, PRIM2, POLR2J2, BUD31, SEC14L2, ACOX2, LARGE2, LRRC59, CHMP6, INCENP, XPNPEP1, HDLBP, NKD2, LRRC15, CDK4, PROSER2, AP1S1, GCKR,
SMIM3, CKAP2L, TRIP6, CTNNA1, RPN1, CSTB, RAB31, CTNNB1, APEX1, POLD2, CCNE2, CDC20, KDELR2, CTTN, YWHAZ, PSMD7, RRM2, KLK6, PAFAH1B3, PFDN6, ARPC3, TK1, PSMD1, CDC6, SSR3,
FBLN2, CPE, CEBPB, MTMR2, CCNB1, OLFML3, TMEM117, CENPF, ARL14EP, CENPE, EXO1, SHROOM2, COL9A1, NDUFS6, TNFRSF11B, IGFBP3, FHL2, BNIPL, RTKN, FAM199X, RFC4, EMID1, CKS1B, BAK1, AP2M1,
STK39, NOP16, GOLT1B, RAB5IF, CMAS, CD9, ARF5, RUVBL2, DCAF4L2, BRIX1, MCM2, PDLIM4, B3GALT5, U2AF1, PTGFRN, LAMP2, LGALS7, PRPF40A, SKA3, CKAP5, MTBP, HUNK, KIF15, ELOC, POLR2J,
PPP1R14D, SDC4, MRFAP1L1, DCAF4L1, SMOX, IFT56, DMRTA2, SMC2, RPP38, ERGIC3, ALDH1L2, GTF2E2, PGLYRP1, PLXNB2, COPS7A, TMEM40, PAIP2B, EIF5AL1, RAB2A, MYL12B, MPHOSPH6, RBX1, PTTG2, NPNT, EIF3H,
CDC123, RAB6A, FZD6, HSP90AB3P, NCAPD2, BAIAP2L1, MEA1, CIP2A, SYNJ2, PPIL1, CXCL2, THYN1, MEGF10, TREM1, RAB25, SH2D5, BUB1B, KANSL2, STIP1, NOP56, TOMM22, ASPRV1, AP1M2, PDCD5, CLCA2,
TMED9, TMED1, NREP, GPSM2, SLC7A5, MRPL38, INAVA, NCAPH2, DYNLL1, MYBL2, PTPRN, HMGN1, PLK4, ARL11, WDR38, SPIN1, GALK1, MYO1B, SNRPC, POLR2D, BRK1, RNF183, TXNRD1, SPAG5, TMEM101,
UFC1, NSMCE3, UFSP2, PES1, CHCHD5, FLNB, GPA33, NUP62, UBE2E3, CEP55, TIMM10, ATP6V1G1, PTPN2, SNHG6, TNFRSF12A, KLK7, SLC35B2, SPC25, SYCE2, TMEM237, FAM91A1, THBS4, ATP6V0A4, LIN9, CCDC107,
NPM1, GLT1D1, PTHLH, WDR45B, SRP14, LDHA, WDR43, RPL8, GJB3, PRPF19, TMED2, SNORC, VCAN, CENPQ, FDPS, POLR2G, TRIP13, UBE2Z, OSTC, SMYD2, SAC3D1, PDLIM7, PUF60, DYNLT3, SETSIP,
RPL7A, EFNA4, ASPM, SCO2, SSRP1, CDA, EEF1B2, MSTO1, SNRPB, RANGAP1, FTSJ3, LCN2, TRIB3, UBE2T, DYNC1I2, HMMR, ELOF1, EMP2, ARHGAP11A, PHF5A, MRPL34, SNRPE, LIPK, ANKRD22, CFAP20,
POLR2C, P4HA1, PDZD11, PCYT1B, PPP1R36, DCTD, CENPP, BSG, RHOD, TPM1, OXR1, HSPA1B, PDZD7, PRKCSH, DUT, BUB1, GJB4, SNRPD1, MAGOHB, CENPA, PPIC, ARMC10, STRBP, BUB3, CCDC74B,
LMAN1, CDC16, CLSPN, NEO1, BARD1, EZR, GOLM1, CENPU, CENPI, NUP205, STOML2, ARPC1B, ORC1, COL11A1, DAD1, KDM3A, SERINC2, PCGF3, SKIL, FHDC1, PSMD12, ARHGAP8, ERF, RCE1, RFC5,
PCLAF, GORASP2, SPINT1, DLGAP5, LMNB1, BLZF1, BAMBI, IL1RN, DPY30, AK6, F11R, NTPCR, PLS3, CD276, RASSF7, UBTD1, STBD1, NSL1, LGMN, TXNDC9, EIF3K, DNAL4, LAP3, MPZL1, TUBB2B,
ZFP64, SERPINB11, BIRC5, KIF20A, PASK, CHCHD4, CBX3, RPL37AP8, KIF18A, NSUN2, SEC61B, POLE3, PIN4, FAM162A, CST6, NAB1, PIP4P2, CENPH, FOXA3, FZD7, TPX2, HMGB2, PRDX4, ETV5, NCAPG,
LPCAT2, CCDC34, PIN1, CFDP1, POLR3H, SPP1, PIF1, TIMP1, E2F8, VASN, GDF3, PCNP, PRSS16, ATP6AP2, PFDN4, SWI5, RAB6C, PIGN, RPSA, TCEAL9, MSANTD4, RRP15, NCBP2, MARCKSL1, ABTB2
